# pole cell formation

Organism: Drosophila melanogaster
Source: Gene Ontology annotations
Aspect: biological process
Evidence codes: HMP high-throughput mutant phenotype; IDA direct assay; IEA electronic annotation; IGI genetic interaction; IMP mutant phenotype; TAS traceable author statement

Formation of a small group of cells (pole cells) at the posterior pole of the insect blastula. They are the first cells to cellularize after the arrival of nuclei at the end of the syncytial blastula stage and are the precursors to the insect germ cells.

Genes annotated directly (22):
- gcl (germ cell-less): involved in, TAS PMID:12655640; TAS PMID:8970731
- osk (oskar): involved in, TAS PMID:11700288; IMP PMID:3093084; TAS PMID:8970731
- Fmr1 (Fragile X messenger ribonucleoprotein 1): involved in, IMP PMID:16888325; IMP PMID:16949822
- me31B (maternal expression at 31B): involved in, IGI with tud PMID:18590813; IGI with vas PMID:18590813
- TER94 (Transitional endoplasmic reticulum 94): involved in, IGI with tud PMID:18590813; IGI with vas PMID:18590813
- piwi (P-element induced wimpy testis): involved in, IMP PMID:16949822; IEA
- aub (aubergine): involved in, IGI with osk PMID:11526087; IGI with tud PMID:18590813; IGI with vas PMID:18590813; IDA PMID:20713507; 1 more
- Lasp (lasp): involved in, IMP PMID:19036801
- tacc (transforming acidic coiled-coil protein): involved in, IMP PMID:21376599
- tud (tudor): involved in, IDA PMID:20713507
- dia (diaphanous): involved in, IMP PMID:10751177
- grau (grauzone): involved in, HMP PMID:2492966
- Dhc64C (Dynein heavy chain 64C): involved in, IMP PMID:21376599
- scra (scraps): involved in, IMP PMID:15930114
- aurA (aurora A): involved in, IMP PMID:21376599
- cnn (centrosomin): involved in, IMP PMID:21376599
- mt:lrRNA (mitochondrial large ribosomal RNA): involved in, TAS PMID:12655640; TAS PMID:8970731
- AGO2 (Argonaute 2): involved in, IMP PMID:16024657
- Dcr-1 (Dicer-1): involved in, IMP PMID:16949822
- MCPH1 (Microcephalin): involved in, IMP PMID:17895363
- eIF4A (eukaryotic translation initiation factor 4A): involved in, IGI with tud PMID:18590813; IGI with vas PMID:18590813
- cort (cortex): involved in, HMP PMID:2492966

Complexes and other annotated entities (1):
- aubergine-tudor complex: involved in, IDA PMID:20713507

Identifier: GO:0007279
Parent terms: is a developmental process involved in reproduction; is a cellularization; part of pole cell development
